Recq-like dna helicases (RECQ)
Drosophila melanogaster, FlyBase gene groups

Identifier: FBgg0001585
Parent terms: subgroup of Dna helicases (DNAHEL)

Members (3):
- Blm (Bloom syndrome helicase)
- RecQ4 (RecQ4 helicase)
- RecQ5 (RecQ5 helicase)
